# DNAJB4

Organism: Homo sapiens
Source: miEAA, NPInter precursor

microRNAs (2):
hsa-mir-6807, hsa-mir-30c-1
